Organism: Mus musculus
Source: CellMarker 2.0
Tissue: Anorectal junction
Condition: normal

Marker genes (1):
- Il33 (interleukin 33): experiment (PMID 33980830)

Cell type: Epithelial cell, Anorectal junction
Cell Ontology: CL:0000066
Papers: A stem cell population at the anorectal junction maintains homeostasis and participates in tissue regeneration. Nature communications 2021 (PMID 33980830)
